GO term: lysine N-methyltransferase activity
Species: Homo sapiens
Database: Gene Ontology annotations
Description: Catalysis of the transfer of a methyl group from S-adenosyl-L-methionine to the epsilon-amino group of a lysine residue.
Identifier: GO:0016278
Parent terms: is a N-methyltransferase activity; is a S-adenosylmethionine-dependent methyltransferase activity
Child terms with annotated genes: protein-lysine N-methyltransferase activity (62)
Aspect: molecular function
Evidence codes: IDA direct assay; TAS traceable author statement

Genes annotated directly (4):
- KMT5A (lysine methyltransferase 5A): enables, TAS
- CSKMT (citrate synthase lysine methyltransferase): enables, IDA PMID:28391595
- SMYD2 (SET and MYND domain containing 2): enables, TAS
- SETD9 (SET domain containing 9): enables, TAS

Further genes annotated to more specific terms (59):
SETDB2, TP53BP1, VCPKMT, SETD6, EZH1, SETDB1, NSD3, PRDM2, SETD1A, KMT5B, NSD2, SETD5, EHMT1, EEF2KMT, METTL21A, FAM86B2, SMYD3, SMYD5, SETD2, PRDM8, SUV39H2, SETMAR, EEF1AKMT4, METTL13, KMT2A,
CAMKMT, SETD7, SETD4, FAM86B1, SMYD4, WDR5, KMT2D, ATPSCKMT, MECOM, EEF1AKMT1, PRDM7, SUV39H1, EEF1AKMT3, HEMK2, METTL22, KMT2C, ETFBKMT, EZH2, PRDM16, METTL21C, EEF1AKMT2, ANTKMT, KMT5C, PRDM9, JARID2,
ASH1L, SMYD1, KMT2B, NSD1, DOT1L, EHMT2, PRDM6, SETD1B, SETBP1
